# Reye syndrome

Organism: Homo sapiens
Source: Rat Genome Database disease ontology annotations
Evidence codes: ISO sequence orthology; ISS sequence or structural similarity

A syndrome characterized by acute brain damage and liver function problems. It has been associated with aspirin consumption by children with viral illness, although it also occurs in the absence of aspirin use.

Genes annotated directly (2):
- ALB (albumin): treatment, ISO PMID:25162205
- TXNIP (thioredoxin interacting protein): ISS from MouseDO

Identifier: DOID:14525
Synonyms: adult Reye's syndrome; Adult Reye Syndrome; Fatty Liver with Encephalopathy; Reye's Like Syndrome; Reye's syndrome; Reye Johnson Syndrome
Parent terms: is a syndrome; is a Metabolic Brain Diseases; is a steatotic liver disease
